# PMC10103953-media-10.xlsx-fibroblasts Up-Gene

Organism: Homo sapiens
Source: Enrichr library Rummagene signatures
Set type: gene sets mined from supplementary tables of open-access papers
Resource: https://rummagene.com/

Labelled up (58):
- ATP5MC1 (ATP synthase membrane subunit c locus 1)
- ATP5MG (ATP synthase membrane subunit g)
- ATP5MGL (ATP synthase membrane subunit g like)
- AURKAIP1 (aurora kinase A interacting protein 1)
- CDK2AP2 (cyclin dependent kinase 2 associated protein 2)
- CLIC1 (CLIC family member 1)
- COX5B (cytochrome c oxidase subunit 5B)
- COX6B1 (cytochrome c oxidase subunit 6B1)
- COX7A2 (cytochrome c oxidase subunit 7A2)
- COX7A2P2 (cytochrome c oxidase subunit 7A2 pseudogene 2)
- COX7C (cytochrome c oxidase subunit 7C)
- EDF1 (endothelial differentiation related factor 1)
- EIF4EBP1 (eukaryotic translation initiation factor 4E binding protein 1)
- ELOC (elongin C)
- FTH1 (ferritin heavy chain 1)
- GNG11 (G protein subunit gamma 11)
- GUK1 (guanylate kinase 1)
- H2AZ1 (H2A.Z variant histone 1)
- HSPA1A (heat shock protein family A (Hsp70) member 1A)
- HSPE1 (heat shock protein family E (Hsp10) member 1)
- IER3 (immediate early response 3)
- MANF (mesencephalic astrocyte derived neurotrophic factor)
- MGST3 (microsomal glutathione S-transferase 3)
- MIF (macrophage migration inhibitory factor)
- MRPL22 (mitochondrial ribosomal protein L22)
- MT1X (metallothionein 1X)
- MT2A (metallothionein 2A)
- MYDGF (myeloid derived growth factor)
- MYL12A (myosin light chain 12A)
- MYL12B (myosin light chain 12B)
- NDUFB7 (NADH:ubiquinone oxidoreductase subunit B7)
- NDUFC2 (NADH:ubiquinone oxidoreductase subunit C2)
- NDUFC2-KCTD14 (NDUFC2-KCTD14 readthrough)
- NDUFS5 (NADH:ubiquinone oxidoreductase subunit S5)
- NEDD8 (NEDD8 ubiquitin like modifier)
- NUPR1 (nuclear protein 1, transcriptional regulator)
- OST4 (oligosaccharyltransferase complex subunit 4, non-catalytic)
- PPP1R14B (protein phosphatase 1 regulatory inhibitor subunit 14B)
- PSMD8 (proteasome 26S subunit, non-ATPase 8)
- RPL36A (ribosomal protein L36a)
- RPL36AL (ribosomal protein L36a like)
- RPL39 (ribosomal protein L39)
- RPS28 (ribosomal protein S28)
- SDF2L1 (stromal cell derived factor 2 like 1)
- SEC61G (SEC61 translocon subunit gamma)
- SELENOK (selenoprotein K)
- SERF2 (small EDRK-rich factor 2)
- SERP1 (stress associated endoplasmic reticulum protein 1)
- SH3BGRL3 (SH3 domain binding glutamate rich protein like 3)
- SNU13 (small nuclear ribonucleoprotein 13)
- SPCS2 (signal peptidase complex subunit 2)
- SSBP1 (single stranded DNA binding protein 1)
- SSR3 (signal sequence receptor subunit 3)
- TCEAL9 (transcription elongation factor A like 9)
- TMSB4X (thymosin beta 4 X-linked)
- TRMT112 (tRNA methyltransferase activator subunit 11-2)
- UQCR10 (ubiquinol-cytochrome c reductase, complex III subunit X)
- UQCRB (ubiquinol-cytochrome c reductase binding protein)

Study: PMC10103953
